GO term: regulation of cytoskeleton organization
Species: Homo sapiens
Database: Gene Ontology annotations
Description: Any process that modulates the frequency, rate or extent of the formation, arrangement of constituent parts, or disassembly of cytoskeletal structures.
Identifier: GO:0051493
Synonyms: regulation of cytoskeleton organisation
Parent terms: is a regulation of organelle organization
Regulates: regulates cytoskeleton organization
Child terms with annotated genes: regulation of actin cytoskeleton organization (334); negative regulation of cytoskeleton organization (138); positive regulation of cytoskeleton organization (175); regulation of microtubule cytoskeleton organization (159)
Aspect: biological process
Further genes annotated only to more specific terms: 493
Evidence codes: IBA biological aspect of ancestor; IDA direct assay; IEA electronic annotation; IEP expression pattern; IMP mutant phenotype; ISS sequence or structural similarity; NAS non-traceable author statement; TAS traceable author statement

Genes annotated directly (23):
- DIAPH1 (diaphanous related formin 1): involved in, IMP PMID:26912466
- PTK2 (protein tyrosine kinase 2): involved in, TAS PMID:15725728
- MARK2 (microtubule affinity regulating kinase 2): involved in, ISS
- F11R (F11 receptor): involved in, IMP (occurs in microvascular endothelial cell) PMID:25753039
- CLN3 (CLN3 lysosomal/endosomal transmembrane protein, battenin): involved in, IMP PMID:20850431
- MAPK1 (mitogen-activated protein kinase 1): involved in, TAS PMID:19565474; IEA
- ARHGEF5 (Rho guanine nucleotide exchange factor 5): involved in, IMP PMID:15601624
- S100A8 (S100 calcium binding protein A8): involved in, TAS PMID:22489132
- NEXN (nexilin F-actin binding protein): involved in, IEP PMID:15823560
- CLIC4 (CLIC family member 4): involved in, NAS PMID:14569596
- MAPK3 (mitogen-activated protein kinase 3): involved in, TAS PMID:19565474; IEA
- PAK2 (p21 (RAC1) activated kinase 2): involved in, IMP (occurs in microvascular endothelial cell) PMID:25753039
- TJP1 (tight junction protein 1): involved in, IMP (occurs in microvascular endothelial cell) PMID:25753039
- CAPN6 (calpain 6): involved in, ISS; IEA
- STMN3 (stathmin 3): involved in, ISS; IEA
- TAOK1 (TAO kinase 1): involved in, ISS; IBA
- SPEF1 (sperm flagellar and cilia associated 1): involved in, IBA
- CAPN2 (calpain 2): involved in, TAS PMID:12150984
- PLXNB1 (plexin B1): involved in, IDA PMID:19843518
- S100A9 (S100 calcium binding protein A9): involved in, TAS PMID:22489132
- SYDE1 (synapse defective Rho GTPase activating protein 1): involved in, IMP PMID:27917469
- CDK5R2 (cyclin dependent kinase 5 regulatory subunit 2): involved in, IEA
- SPATA4 (spermatogenesis associated 4): involved in, IBA
